transcription antitermination
Aspergillus nidulans FGSC A4, Gene Ontology annotations

A positive regulation of gene expression mechanism that allows RNA polymerase to continue transcription beyond a termination site, thus allowing expression of downstream genes under specific conditions.

Identifier: GO:0031564
Synonyms: transcriptional readthrough
Parent terms: is a positive regulation of gene expression; is a negative regulation of termination of DNA-templated transcription
Aspect: biological process
Evidence codes: IEA electronic annotation

Genes annotated directly (2):
- ANIA_04861 (transcription elongation factor DST1): involved in, IEA
- spt6 (chromatin-remodeling histone chaperone SPT6): involved in, IEA
